GO0015020 glucuronosyltransferase activity
Mus musculus, miEAA, miRWalk GO mature

microRNAs (2):
- mmu-miR-15a-5p
- mmu-miR-425-5p
